SEC61A1 (Homo sapiens): relations recorded in MSigDB transcription factor motif sets

SEC61A1 has its expression controlled by ELK1; ESRRA; ETS1; ETS2; LEF1; MAX; MYC; XBP1.